Organism: Homo sapiens
Source: Enrichr library GO Biological Process 2026
Set type: genes annotated to a Gene Ontology biological process
Resource: http://www.geneontology.org/

Genes (32):
- ABCA2 (ATP binding cassette subfamily A member 2)
- ABCA7 (ATP binding cassette subfamily A member 7)
- ACTN2 (actinin alpha 2)
- BDNF (brain derived neurotrophic factor)
- CAV3 (caveolin 3)
- COMMD1 (copper metabolism domain containing 1)
- CTNNB1 (catenin beta 1)
- EGF (epidermal growth factor)
- GBF1 (golgi brefeldin A resistant guanine nucleotide exchange factor 1)
- GOPC (golgi associated PDZ and coiled-coil motif containing)
- GPD1L (glycerol-3-phosphate dehydrogenase 1 like)
- GPM6B (glycoprotein M6B)
- HFE (homeostatic iron regulator)
- HSP90AB1 (heat shock protein 90 alpha family class B member 1)
- KCNAB2 (potassium voltage-gated channel subfamily A regulatory beta subunit 2)
- LEPROT (leptin receptor overlapping transcript)
- MAP1A (microtubule associated protein 1A)
- NEDD4L (NEDD4 like E3 ubiquitin protein ligase)
- PICALM (phosphatidylinositol binding clathrin assembly protein)
- RAB11B (RAB11B, member RAS oncogene family)
- RAB11FIP5 (RAB11 family interacting protein 5)
- RANGRF (RAN guanine nucleotide release factor)
- RIC3 (RIC3 acetylcholine receptor chaperone)
- SNX33 (sorting nexin 33)
- STX3 (syntaxin 3)
- STX4 (syntaxin 4)
- TAX1BP3 (Tax1 binding protein 3)
- TM2D3 (TM2 domain containing 3)
- TMEM35A (transmembrane protein 35A)
- TNF (tumor necrosis factor)
- TOR1A (torsin family 1 member A)
- TYROBP (transmembrane immune signaling adaptor TYROBP)

Gene list: Regulation of Protein Localization to Cell Surface (GO:2000008)
